Organism: Homo sapiens
Source: miEAA, GO Annotations indirect mature

microRNAs (5):
- hsa-miR-1-3p
- hsa-miR-124-3p
- hsa-miR-150-5p
- hsa-miR-222-3p
- hsa-miR-30a-5p

microRNA set: presynaptic active zone organization (GO:1990709)
